adenosine to inosine editing
Macaca mulatta, Gene Ontology annotations

The conversion of an adenosine residue to inosine in an RNA molecule by deamination.

Identifier: GO:0006382
Parent terms: is a base conversion or substitution editing
Child terms with annotated genes: tRNA wobble adenosine to inosine editing (1)
Aspect: biological process
Evidence codes: IBA biological aspect of ancestor; IEA electronic annotation

Genes annotated directly (5):
- ADAD2 (adenosine deaminase domain containing 2): involved in, IBA
- ADAD1 (adenosine deaminase domain containing 1): involved in, IBA
- ADAR (adenosine deaminase RNA specific): involved in, IBA; IEA
- ADARB2 (adenosine deaminase RNA specific B2 (inactive)): involved in, IBA
- ADARB1 (adenosine deaminase RNA specific B1): involved in, IEA; IBA

Further genes annotated to more specific terms (1):
- ADAT2 (adenosine deaminase tRNA specific 2)
